Ifi203
Mus musculus, miEAA, miRTarBase mature

microRNAs (6):
- mmu-miR-185-5p
- mmu-miR-1943-5p
- mmu-miR-3473a
- mmu-miR-369-5p
- mmu-miR-741-3p
- mmu-miR-882
